Transcription factor: ZNF705D (zinc finger protein 705D)
Species: Homo sapiens
Database: ChEA3 tissue library, hematopoietic
Content: genes co-expressed with the factor in samples of this tissue

Co-expressed genes (300):
RBM22P13 RP11-402P6.13 PDLIM1P1 RP11-101E5.7 KLK8 VN1R28P RP13-77O11.12 ACTRT2 MTND4LP20 AC093084.1 IGLJ5 KRTAP10-13P LARP7P4 OR8D2 RP11-753C18.8 RP11-402P6.9 ACE2 RP11-366M4.18 RP11-448K10.1 OR5BN2P RPS28P1 HOXD11 RP11-402P6.15 RP11-710E1.1 AP001425.14
AP3B2 RBMXP2 NDUFB9P1 POU5F1P7 CDADC1 LINC02914 ITPRID1 OR5H6 RGS8 EPHX4 TRAV36DV7 RP11-41L14.1 CCDC140 TMPRSS15 DLGAP2 SCN10A RP11-511B7.1 MROH2B RARB RP11-123J14.1 CEACAM16 ZNF736P2Y ELOA3DP RP11-268G12.2 RP11-718B12.1
RP11-338O1.3 OR52K2 RP13-643D4.1 ELSPBP1 FAM187B RP11-408E5.4 RP11-21I4.2 RP1-215K18.4 GAS2L1P1 YR211F11.2 RP11-536P16.8 GCNT1P4 OR51F5P RP1-154J13.3 OR4X1 OR51A2 MEMO1P4 RP11-536P16.4 SPMAP2 OR2V2 SPRR4 RP11-54P19.1 OR2H4P IGLVVI-25-1 AC002069.6
NKX1-1 NMNAT1P5 RAB5CP2 OR11G2 C3P1 CH17-118O6.4 GAST GPR6 SOWAHB AKR1B10P1 RP11-263F14.3 IL22RA1 OR52J2P OR10D1P TSPY13P CCT8L2 RP11-31H15.2 RP11-402P6.3 RP11-402P6.4 APCS RPL5P21 TAC1 FOXN3P1 BCL9P1 OSBPL9P4
NEUROD6 KLHL38 COX6B1P6 OR2L3 PRAMEF8 UBE2MP1 AC097463.1 RFPL4AP1 DUXAP6 ASS1P7 CTC-320C6.1 CSAG4 RP11-1379J22.7 ZNF705A OR2J2 RP11-340C20.3 GREP1 OR2Y1 CGB3 RP11-598O8.1 SRIP2 ADAM24P ELOA3BP RCC2P1 AC024082.3
ZNF733P OR51F4P SNCB RP11-1H8.6 AC004945.1 GPR15LG RP11-521C20.1 OR6V1 RP11-707E21.1 RP11-146E13.5 HSD3BP5 OPN4 HAO2 ZNF402P AOX1 ASB9P1 OR2L5 RP11-462H3.2 BARHL1 OR7E155P RP11-432M8.14 RP11-444B24.2 SRD5A3P1 RP4-808O4.2 PPP1R26P4
RPL21P50 AC018641.7 RP1-153P14.3 RP11-959F10.4 ZNF859P PRSS54 RP5-1158E12.2 FGF20 VN1R68P NLGN1 SNX18P1Y CETN1 UGT2B10 OSBPL9P3 ARHGAP23P1 MTCO2P6 RBMXL3 NPM1P14 ATOH1 TCP10L2 AC226119.4 RCN1P1 RP11-719N22.1 RP11-983G14.5 RP11-707M1.9
RP11-74D3.2 RP11-497J7.1 RP11-49I11.2 LA16C-60H5.7 TUBA3E RNASEH1P2 GGNBP2 RP11-493G17.4 POM121L4P RP11-566K19.11 OR13C4 HS6ST1P1 ZNF285CP NMNAT1P4 MTCO3P31 OTOL1 RBMXP4 IGLV3-26 KRT8P11 KNCN DGAT2L6 SIGLEC20P PPM1AP1 CFHR4 RP11-390F10.3
P2RX2 SLC25A2 SMPD4P2 OR4C45 CIBAR2 PPP1R1AP2 RP1-142F18.2 OR51T1 RP11-15P13.1 TBC1D21 ADAD1P2 CTB-50L17.2 OR52B4 SPATA31A6 VN1R79P EVX2 CTB-60B18.10 MTAPP1 RP11-78E6.1 RP5-837I24.1 RPL9P31 SPATA31D1 CIMIP1 EPHA6 RP11-399D15.1
SLC13A2 RP11-166J5.1 OR9Q2 OR51G2 RP11-136C24.3 FAM231C AWAT1 RP11-322L17.1 CT476828.21 CT476828.5 GTF2A1L FEZF1 COX5BP8 ZSCAN12P1 CCNG1P1 OR2L2 PRAMEF12 UMOD TRPM5 SCGB2A1 RP4-775D17.1 OR2L1P SMARCE1P2 SP3P SFMBT1
AC013268.3 RP11-289A15.1 FTH1P11 APLP1 OR13D2P OR1M1 RP11-304C16.2 SALL4P5 OR8L1P DNAJB3P UST SRIP3 RP11-766F14.2 MMP20 PMP2 HMGN1P36 RP11-748H22.2 SPTLC3 RP11-536P16.3 RP11-432L12.1 RP11-574M7.1 GLP2R OR8G5 DDX3P3 FHL5
ABCG4 OR2T35 CELF5 TBC1D3JP GCSHP2 SDR16C5 AK6P2 RP11-496I2.5 RP6-159A1.2 CYP2C19 AC000095.9 PCDHB7 RNF112 RP11-431K24.2 RP5-875O13.6 RP11-551G24.3 KCNA10 RP1-85D24.3 GRPEL2P3 OR4V1P TRDN CNTN6 RP11-674I16.1 RBMX USP17L1
